Organism: Homo sapiens
Source: Enrichr library PFOCR Pathways 2023
Set type: genes read from a pathway figure of a published paper
Resource: https://pfocr.wikipathways.org/

Genes (15):
FGF19 SAA1 SAA2 FGF15 SIRT1 FGF2 STAT3 RBP4 CRP UCP2 FAS TLR4 TRAF6 LCN2 MYD88

Gene list: PMC7432057 F1
Study: PMC7432057
